trimethylamine-N-oxide reductase (cytochrome c) complex
Escherichia coli K-12, Gene Ontology annotations

A protein complex which is capable of trimethylamine-N-oxide reductase (cytochrome c) activity.

Identifier: GO:1904852
Parent terms: is a oxidoreductase complex
Aspect: cellular component
Evidence codes: IPI physical interaction

Genes annotated directly (2):
- torA (trimethylamine N-oxide reductase 1): part of, IPI PMID:11056172
- torC (cytochrome c menaquinol dehydrogenase TorC): part of, IPI PMID:11056172
